Organism: Mus musculus
Source: miEAA, miRWalk GO mature

microRNAs (8):
mmu-miR-136-5p, mmu-miR-17-5p, mmu-miR-301b-3p, mmu-miR-324-3p, mmu-miR-340-5p, mmu-miR-541-5p, mmu-miR-758-3p, mmu-miR-7b-5p

microRNA set: GO0060077 inhibitory synapse
